GO term: ganglioside GM3 binding
Species: Macaca mulatta
Database: Gene Ontology annotations
Description: Binding to ganglioside GM3.
Identifier: GO:1905575
Parent terms: is a monocarboxylic acid binding; is a ganglioside binding
Aspect: molecular function
Evidence codes: IEA electronic annotation

Genes annotated directly (1):
- PSAP (prosaposin): enables, IEA
